Signature: HeadandNeck_Sok03_31genes
Species: Homo sapiens
Database: GeneSigDB
Description: Table 3d. Gene Descriptions of HNSCCA(head and neck squamous cell carcinomas)-related genes with P<.001 Nuclear
Tissue: Head and Neck Cancer
Study organism: Human
Platform: affy_HG-U95A
Source paper: PMID 12874079, Table3d1

Genes (26):
- BARX2 (BARX homeobox 2)
- BATF (basic leucine zipper ATF-like transcription factor)
- BTG2 (BTG anti-proliferation factor 2)
- CCNA2 (cyclin A2)
- CCNG2 (cyclin G2)
- CENPF (centromere protein F)
- DNASE1L3 (deoxyribonuclease 1L3)
- FAT1 (FAT atypical cadherin 1)
- FOS (Fos proto-oncogene, AP-1 transcription factor subunit)
- FOXM1 (forkhead box M1)
- GADD45B (growth arrest and DNA damage inducible beta)
- H2AC19 (H2A clustered histone 19)
- H2BC11 (H2B clustered histone 11)
- HSF1 (heat shock transcription factor 1)
- LDOC1 (LDOC1 regulator of NFKB signaling)
- MCM5 (minichromosome maintenance complex component 5)
- PAX9 (paired box 9)
- PITX1 (paired like homeodomain 1)
- PLAGL1 (PLAG1 like zinc finger 1)
- RFC4 (replication factor C subunit 4)
- RUVBL1 (RuvB like AAA ATPase 1)
- SRF (serum response factor)
- TEAD3 (TEA domain transcription factor 3)
- TMEM184B (transmembrane protein 184B)
- TOP2A (DNA topoisomerase II alpha)
- ZFP36 (ZFP36 zinc finger CCCH-type)
